microRNA set: PLCH2
Species: Homo sapiens
Database: miEAA, miRTarBase mature

microRNAs (2):
hsa-miR-26b-5p, hsa-miR-331-3p
